Organism: Mus musculus
Source: Alliance of Genome Resources curated wild-type expression
Aspect: anatomical structure
Further genes annotated only to more specific terms: 812

Genes expressed here (605):
- Abcb1a: (TS28, RT-PCR)
- Abcg1 (ATP binding cassette subfamily G member 1): (TS28, RT-PCR)
- Abi1: (TS28, RT-PCR)
- Acap1: (TS28, RT-PCR) PMID:27330119
- Acap2: (TS28, RT-PCR) PMID:27330119
- Acap3: (TS28, western) PMID:27330119; (TS28, RT-PCR) PMID:27330119
- Ace: (TS28, RT-PCR)
- Acox1: (TS28, RT-PCR) PMID:10672038; (TS28, northern) PMID:10672038; 1 more
- Acta1: (TS28, RT-PCR)
- Acvrl1 (activin A receptor, type II-like 1): (TS28, knock-in reporter)
- Ada: (TS28, RT-PCR)
- Adamts5 (ADAM metallopeptidase with thrombospondin type 1 motif 5): (TS28, knock-in reporter)
- Adcy3: (TS28, knock-in reporter)
- Adcy4: (TS28, RT-PCR)
- Adcy5: (TS28, RT-PCR)
- Adgre1: (TS28, RT-PCR) PMID:23762286
- Adgre5: (TS28, knock-in reporter)
- Adgrf5: (TS28, RT-PCR) PMID:23590306
- Adgrg1 (adhesion G protein-coupled receptor G1): (TS28, western) PMID:18378689
- Adipoq: (TS28, RT-PCR) PMID:18787108
- Adipor1: (TS28, RT-PCR) PMID:20663797
- Adipor2: (TS28, RT-PCR) PMID:20663797; (TS28, knock-in reporter)
- Adk: (TS28, RT-PCR)
- Adora1: (TS28, RT-PCR)
- Adora2a: (TS28, RT-PCR)
- Adora2b: (TS28, RT-PCR)
- Adrb1: (TS28, RT-PCR)
- Ager: (TS28, RT-PCR)
- Agtr1a: (TS28, RT-PCR) PMID:8074205
- Ak2: (TS28, RT-PCR)
- Akt1: (TS28, RT-PCR) PMID:12783884; (TS28, RT-PCR); 1 more
- Akt2: (TS28, RT-PCR) PMID:12783884
- Akt3: (TS28, RT-PCR) PMID:12783884
- Alas2: (TS28, RT-PCR)
- Aldoc (aldolase C, fructose-bisphosphate): (TS28, RT-PCR) PMID:31202927
- Amhr2: (TS28, RT-PCR) PMID:31202927
- Amy: (TS28, RT-PCR)
- Ankrd37: (TS28, RT-PCR) PMID:31202927
- Anxa5: (TS28, RT-PCR)
- Apc (APC, WNT signaling pathway regulator): (TS28, RT-PCR)
- Apod: (TS28, RT-PCR) PMID:32559215
- Apoe: (TS28, RT-PCR)
- Arg1: (TS28, RT-PCR)
- Art1 (ADP-ribosyltransferase 1): (TS28, RT-PCR)
- Ascl2: (TS28, RT-PCR) PMID:17182038
- Atat1: (TS28, RT-PCR) PMID:23720746
- Atf3: (TS28, RT-PCR)
- Atp6v0d1: (TS28, RT-PCR)
- Atp8a1: (TS28, knock-in reporter)
- Aurkb: (TS28, RT-PCR)
- Azgp1: (TS28, RT-PCR)
- B3galt2: (TS28, knock-in reporter)
- Bad: (TS28, RT-PCR)
- Bag1: (TS28, RT-PCR)
- Bak1: (TS28, RT-PCR)
- Bax: (TS28, RT-PCR)
- Bcar1: (TS28, RT-PCR)
- Bcl10: (TS23, RNA in situ) PMID:10187770
- Bcl2: (TS28, RT-PCR)
- Bcl2a1d: (TS28, RT-PCR) PMID:31202927
- Bcl2l1: (TS28, RT-PCR)
- Bcl2l2: (TS28, RT-PCR)
- Bcl6: (TS28, RT-PCR)
- Bcor: (TS28, RT-PCR) PMID:17344103
- Bid: (TS28, RT-PCR)
- Bmp8a: (TS28, RT-PCR)
- Bnip3: (TS28, RT-PCR) PMID:31202927
- Braf: (TS28, RT-PCR)
- Brca1: (TS28, RT-PCR)
- Brca2: (TS28, RT-PCR)
- Btla: (TS28, RT-PCR) PMID:31202927
- C1ql3: (TS28, RT-PCR) PMID:21378161
- C1qtnf9: (TS28, RT-PCR) PMID:18787108
- Ca3: (TS28, RT-PCR) PMID:31202927
- Ca8: (TS28, RT-PCR) PMID:31202927
- Cacna1c: (TS28, knock-in reporter)
- Cacnb3: (TS28, RT-PCR)
- Cadm1: (TS28, RT-PCR) PMID:31202927
- Camk2b: (TS28, RT-PCR)
- Casp2: (TS28, RT-PCR)
- Cck: (TS28, RT-PCR)
- Ccl9: (TS28, RT-PCR)
- Ccna2: (TS28, RT-PCR)
- Ccnb1: (TS28, RT-PCR)
- Ccnd1: (TS28, RT-PCR)
- Ccnd2: (TS28, RT-PCR)
- Ccndbp1: (TS28, RT-PCR)
- Ccng1: (TS28, RT-PCR)
- Ccny: (TS28, RT-PCR) PMID:27203244
- Ccnyl1: (TS28, RT-PCR) PMID:27203244
- Ccr2: (TS28, RT-PCR)
- Ccr4 (C-C motif chemokine receptor 4): (TS28, RT-PCR)
- Ccr5: (TS28, RT-PCR)
- Cd14: (TS28, RT-PCR)
- Cd2: (TS28, RT-PCR)
- Cd200: (TS28, RT-PCR) PMID:31202927
- Cd22: (TS28, RT-PCR)
- Cd247: (TS28, RT-PCR)
- Cd38: (TS28, RT-PCR)
- Cd4: (TS28, RT-PCR)
- Cd40: (TS28, RT-PCR)
- Cd44: (TS28, RT-PCR)
- Cd47: (TS28, RT-PCR)
- Cd48: (TS28, RT-PCR) PMID:31202927
- Cd53: (TS28, RT-PCR)
- Cd55: (TS28, RT-PCR)
- Cd7: (TS28, RT-PCR)
- Cd79b (CD79B antigen): (TS28, RT-PCR)
- Cd8a: (TS28, RT-PCR)
- Cd8b1: (TS28, RT-PCR)
- Cdc42: (TS28, RT-PCR)
- Cdh1: (TS28, RT-PCR)
- Cdk5 (cyclin dependent kinase 5): (TS28, RT-PCR)
- Cdkn1c: (TS28, RT-PCR) PMID:17182038
- Cebpa: (TS24, RT-PCR) PMID:26243869; (TS24, immunohistochemistry) PMID:26243869; 4 more
- Cebpb: (TS24, RT-PCR) PMID:26243869
- Cebpz: (TS28, RT-PCR)
- Celf1: (TS28, western) PMID:11158314
- Celf2 (CUGBP, Elav-like family member 2): (TS28, western) PMID:11158314
- Celf4: (TS28, western) PMID:11158314
- Cep250: (TS28, RT-PCR)
- Cfd: (TS28, RT-PCR) PMID:21378161
- Cfi: (TS28, RT-PCR)
- Cftr (CF transmembrane conductance regulator): (TS28, RT-PCR)
- Chac1: (TS28, RT-PCR) PMID:31202927
- Chuk: (TS28, RT-PCR)
- Cidec: (TS28, RT-PCR)
- Cisd1: (TS28, immunohistochemistry) PMID:17376863
- Ciz1: (TS28, RT-PCR) PMID:22366453
- Clec4n: (TS28, RT-PCR) PMID:31202927
- Clec7a (C-type lectin domain family 7, member a): (TS28, RT-PCR) PMID:31202927
- Clgn: (TS28, RT-PCR)
- Cnbp: (TS28, RT-PCR)
- Cnr1: (TS28, RT-PCR)
- Col4a1: (TS28, RT-PCR)
- Cox4i1 (cytochrome c oxidase subunit 4I1): (TS28, RT-PCR)
- Coxfa4l2: (TS28, RT-PCR) PMID:31202927
- Cp: (TS28, RT-PCR)
- Cr1l: (TS28, RT-PCR)
- Crip1: (TS28, RT-PCR)
- Csf1: (TS28, RT-PCR) PMID:20504948
- Csf1r: (TS28, RT-PCR) PMID:20504948
- Csnk2a1: (TS28, RT-PCR)
- Ctcf: (TS28, RT-PCR)
- Cth: (TS28, northern) PMID:15038791; (TS28, western) PMID:15038791
- Ctnnb1: (TS28, RT-PCR)
- Cxcl12 (C-X-C motif chemokine ligand 12): (TS28, RT-PCR)
- Cybb: (TS28, RT-PCR) PMID:31202927; (TS28, RT-PCR)
- Cyp7b1: (TS28, RT-PCR)
- Dad1: (TS28, RT-PCR)
- Dag1: (TS28, RT-PCR)
- Ddx3x (DEAD box helicase 3, X-linked): (TS28, RT-PCR)
- Dgcr2: (TS28, RT-PCR)
- Dhh: (TS28, RT-PCR)
- Dip2a (disco interacting protein 2 homolog A): (TS28, RT-PCR) PMID:20861081
- Dlk1: (TS28, RT-PCR) PMID:12588883; (TS28, RT-PCR) PMID:17182038
- Dnajc2: (TS28, RT-PCR)
- Dnajc3: (TS28, RT-PCR)
- Drd1: (TS28, RT-PCR)
- Drd3: (TS28, RT-PCR)
- Drd4: (TS28, RT-PCR)
- Dsc2: (TS28, RT-PCR)
- Dvl2: (TS28, RT-PCR)
- Dvl3: (TS28, RT-PCR)
- Ebf3: (TS24, knock-in reporter) PMID:24786561
- Edn1: (TS28, RT-PCR)
- Eef1a1: (TS28, RT-PCR)
- Eef1a2: (TS28, RT-PCR)
- Efs: (TS28, RT-PCR)
- Egf (epidermal growth factor): (TS28, RT-PCR)
- Egln3: (TS28, RT-PCR) PMID:31202927
- Ehd1: (TS28, immunohistochemistry) PMID:10395801
- Ei24: (TS28, RT-PCR)
- Elavl2: (TS28, RT-PCR)
- En1: (TS28, RT-PCR)
- Enah: (TS28, western) PMID:10069337
- Eno2: (TS28, RT-PCR)
- Eno3: (TS28, RT-PCR)
- Ephb4: (TS28, RT-PCR)
- Erbb2: (TS28, RT-PCR)
- Erbb3 (erb-b2 receptor tyrosine kinase 3): (TS28, RT-PCR)
- Ero1a: (TS28, RT-PCR) PMID:31202927
- Esr1: (TS28, RT-PCR); (TS28, RT-PCR) PMID:29968852
- Esrra (estrogen related receptor, alpha): (TS28, knock-in reporter)
- Esrrg: (TS28, knock-in reporter)
- Evl: (TS28, western) PMID:10069337
- Ezh1: (TS28, RT-PCR) PMID:40923763
- Ezh2: (TS28, RT-PCR) PMID:40923763; (TS28, RT-PCR)
- Ezr (ezrin): (TS28, RT-PCR)
- F7: (TS28, RT-PCR)
- F8: (TS28, RT-PCR)
- Fabp3: (TS28, RT-PCR)
- Fadd: (TS28, RT-PCR)
- Faf1: (TS28, RT-PCR)
- Fam120b: (TS28, northern) PMID:17595322; (TS28, western) PMID:17595322
- Fas: (TS28, RT-PCR)
- Fbp2: (TS28, RT-PCR)
- Fcgr2b: (TS28, RT-PCR) PMID:31202927
- Ffar3: (TS28, RT-PCR) PMID:21518883
- Fgd1: (TS28, RT-PCR)
- Fgf9: (TS28, RT-PCR)
- Fgfr1: (TS28, RT-PCR)
- Fgl2: (TS28, RT-PCR) PMID:31202927
- Fkbp5: (TS28, RT-PCR)
- Flot2: (TS28, RT-PCR)
- Flt1 (FMS-like tyrosine kinase 1): (TS28, RT-PCR)
- Fndc5: (TS28, RT-PCR) PMID:34650969
- Fnta (farnesyltransferase, CAAX box, alpha): (TS28, RT-PCR)
- Fos: (TS28, RT-PCR)
- Foxa3: (TS28, RNase protection) PMID:8034310
- Foxc1 (forkhead box C1): (TS28, RNase protection) PMID:7689224
- Foxo1 (forkhead box O1): (TS23, RNA in situ) PMID:10880363
- Foxo3: (TS23, RNA in situ) PMID:10880363
- Fpgs: (TS28, RT-PCR)
- Frk: (TS28, RT-PCR)
- Fstl1: (TS28, RT-PCR) PMID:20861081
- Fzd1: (TS28, knock-in reporter)
- G6pdx: (TS28, RT-PCR) PMID:9169132
- Gabarapl1: (TS24, RT-PCR) PMID:31693883; (TS25, RT-PCR) PMID:31693883
- Gabbr1: (TS28, knock-in reporter)
- Gabpa: (TS28, northern) PMID:15656975; (TS28, RT-PCR) PMID:15656975
- Gabpb1: (TS28, RT-PCR) PMID:15656975; (TS28, northern) PMID:15656975
- Gad1: (TS28, RT-PCR)
- Gal: (TS28, RT-PCR)
- Gas1: (TS28, RT-PCR)
- Gcdh: (TS28, RT-PCR)
- Gck: (TS28, RT-PCR)
- Gcsam: (TS28, RT-PCR)
- Ghr: (TS28, RT-PCR); (TS28, RNase protection) PMID:7835269
- Ghrh: (TS28, RT-PCR)
- Gla: (TS28, RT-PCR)
- Glrp1: (TS28, RT-PCR)
- Gm30263: (TS28, RT-PCR) PMID:23040067
- Gm41584: (TS28, RT-PCR) PMID:23040067
- Gnb1: (TS28, RT-PCR)
- Gpr19: (TS28, RT-PCR)
- Gpr35: (TS28, RT-PCR) PMID:31202927
- Gpr65: (TS28, RT-PCR)
- Gpx3: (TS28, RNA in situ) PMID:9508085
- Grb10: (TS28, RT-PCR) PMID:17182038
- Grb2: (TS28, RT-PCR)
- Gria2: (TS28, RT-PCR)
- Grid1: (TS28, RT-PCR)
- Grin2b (glutamate receptor, ionotropic, NMDA2B (epsilon 2)): (TS28, RT-PCR)
- Grk5: (TS28, knock-in reporter)
- Grm7 (glutamate receptor, metabotropic 7): (TS28, knock-in reporter)
- Gsdme (gasdermin E): (TS28, RT-PCR)
- Gsk3b (glycogen synthase kinase 3 beta): (TS28, knock-in reporter)
- Gstt2: (TS28, RT-PCR)
- Gys1: (TS24, RT-PCR) PMID:31693883; (TS25, RT-PCR) PMID:31693883
- H19: (TS28, RT-PCR) PMID:17182038
- H2-Ab1: (TS28, RT-PCR) PMID:31202927
- H2-D1: (TS28, RT-PCR)
- H2-DMa: (TS28, RT-PCR)
- H2-DMb1 (histocompatibility 2, class II, locus Mb1): (TS28, RT-PCR)
- Hadh: (TS28, RT-PCR)
- Hand2: (TS26, RNA in situ) PMID:12729557
- Hars1 (histidyl-tRNA synthetase 1): (TS28, RT-PCR)
- Hccs: (TS28, RT-PCR)
- Hdac9: (TS28, RT-PCR) PMID:31202927
- Hgf: (TS28, RT-PCR)
- Hic1: (TS28, RT-PCR) PMID:21309068
- Hint1 (histidine triad nucleotide binding protein 1): (TS28, western) PMID:9770345; (TS28, northern) PMID:9770345
- Hk2: (TS28, RT-PCR) PMID:31202927
- Hmces: (TS28, RT-PCR) PMID:29020633
- Hmga1: (TS28, northern) PMID:10767541
- Hoxa10: (TS28, RT-PCR)
- Hoxa2: (TS28, RT-PCR)
- Hoxa3: (TS28, RT-PCR)
- Hoxa5: (TS28, RT-PCR)
- Hoxa6: (TS28, RT-PCR)
- Hoxa7: (TS28, RT-PCR)
- Hoxb5: (TS28, RT-PCR)
- Hoxb6: (TS28, RT-PCR)
- Hoxb9: (TS28, RT-PCR)
- Hoxc10: (TS28, RT-PCR)
- Hoxc6: (TS28, RT-PCR)
- Hoxc8: (TS28, RT-PCR)
- Hoxc9: (TS28, RT-PCR)
- Hoxd3: (TS28, RT-PCR)
- Hoxd9: (TS28, RT-PCR)
- Hspa1l: (TS28, RT-PCR)
- Hspa4l: (TS28, RT-PCR)
- Hspa5: (TS28, RT-PCR)
- Hspb1: (TS28, RT-PCR)
- Hspg2: (TS28, immunohistochemistry) PMID:9337134; (TS28, RT-PCR)
- Hsph1: (TS28, RT-PCR)
- Htr1d (5-hydroxytryptamine (serotonin) receptor 1D): (TS28, RT-PCR)
- Htr2b: (TS28, RT-PCR)
- Htr2c: (TS28, RT-PCR)
- Htr5a: (TS28, RT-PCR)
- Htr5b: (TS28, RT-PCR)
- Htr7: (TS28, RT-PCR)
- Id1: (TS28, RT-PCR)
- Idh1: (TS28, RT-PCR) PMID:25218477
- Idh2: (TS28, RT-PCR)
- Ifnar1: (TS28, northern) PMID:12584606
- Ifnar2: (TS28, northern) PMID:11154225
- Igf2: (TS28, RT-PCR); (TS28, RT-PCR) PMID:17182038
- Igf2r: (TS28, RT-PCR); (TS28, RT-PCR) PMID:17182038
- Igfbp7: (TS28, RT-PCR)
- Igh-V7183: (TS28, RT-PCR)
- Igkc: (TS28, RT-PCR)
- Il2rg: (TS28, RT-PCR)
- Il34: (TS28, RT-PCR) PMID:20504948
- Ilk: (TS28, RT-PCR)
- Irf9: (TS28, RT-PCR)
- Irgm1: (TS28, RT-PCR)
- Irs1 (insulin receptor substrate 1): (TS28, RT-PCR)
- Itga2 (integrin alpha 2): (TS28, RT-PCR)
- Itga3 (integrin alpha 3): (TS28, RT-PCR)
- Itga4: (TS28, RT-PCR)
- Itga5: (TS24, immunohistochemistry) PMID:26243869; (TS27, immunohistochemistry) PMID:26243869; 1 more
- Itga6: (TS28, RT-PCR)
- Itga7: (TS28, RT-PCR)
- Itgb1: (TS28, RT-PCR)
- Itgb2: (TS28, RT-PCR)
- Itgb4: (TS28, RT-PCR)
- Itgb5: (TS28, RT-PCR)
- Jak1: (TS28, RT-PCR)
- Jak2: (TS28, RT-PCR)
- Jak3 (Janus kinase 3): (TS28, RT-PCR)
- Jun: (TS28, RT-PCR)
- Jund: (TS28, RT-PCR)
- Jup: (TS28, RT-PCR)
- Kcnf1: (TS28, RT-PCR) PMID:31202927
- Kcnh1 (potassium voltage-gated channel, subfamily H (eag-related), member 1): (TS28, RT-PCR)
- Kcnj12: (TS28, RT-PCR)
- Kcnj3: (TS28, RT-PCR)
- Kcnma1: (TS28, RT-PCR)
- Kdr: (TS28, RT-PCR); (TS26, RT-PCR) PMID:26243869
- Klf3: (TS28, RT-PCR)
- Kpna1: (TS28, RT-PCR)
- Kpna2: (TS28, RT-PCR)
- Kras: (TS28, RT-PCR)
- Lamb3 (laminin, beta 3): (TS28, RT-PCR)
- Laptm4a: (TS28, RT-PCR)
- Laptm5: (TS28, RT-PCR)
- Lats2: (TS28, knock-in reporter)
- Lep: (TS28, western) PMID:9464852; (TS28, RT-PCR); 1 more
- Lepr: (TS28, RT-PCR)
- Lgals3bp: (TS28, RT-PCR)
- Lifr: (TS28, northern) PMID:8621407
- Limk1: (TS28, RT-PCR)
- Lims1 (LIM and senescent cell antigen-like domains 1): (TS28, northern) PMID:12651156
- Lims2: (TS28, northern) PMID:12651156
- Lmbr1l: (TS28, knock-in reporter)
- Lmf1 (lipase maturation factor 1): (TS28, RT-PCR) PMID:25302068
- Lmnb1: (TS28, RT-PCR)
- Lpar1: (TS28, RT-PCR)
- Ltbr: (TS28, RT-PCR)
- Lyn: (TS28, RT-PCR)
- Macrod2: (TS28, RT-PCR) PMID:30619475
- Mag: (TS28, RT-PCR)
- Mamdc2: (TS28, RT-PCR) PMID:31202927
- Map2k6: (TS28, RT-PCR)
- Map3k1: (TS28, RT-PCR)
- Map4k2: (TS28, RT-PCR)
- Mapk1: (TS28, RT-PCR)
- Mapk3: (TS28, RT-PCR)
- Mapkapk2: (TS28, knock-in reporter)
- Mapre1: (TS28, RT-PCR)
- Mcl1: (TS28, RT-PCR)
- Mcm7: (TS28, RT-PCR)
- Mdm2: (TS28, RT-PCR)
- Mea1: (TS28, RT-PCR)
- Med15: (TS28, RT-PCR) PMID:39379383
- Mef2c: (TS28, RT-PCR) PMID:31202927
- Meg3 (maternally expressed 3): (TS28, RT-PCR) PMID:17182038
- Mest: (TS28, RT-PCR) PMID:17182038
- Mgarp: (TS28, RT-PCR) PMID:31202927
- Mir344b: (TS28, RT-PCR) PMID:27034842
- Mir344c: (TS28, RT-PCR) PMID:27034842
- Mir375: (TS28, RT-PCR) PMID:20584986
- Mitf (melanogenesis associated transcription factor): (TS28, RT-PCR)
- Mki67: (TS24, RT-PCR) PMID:26243869
- Mme: (TS28, RT-PCR)
- Mmp7: (TS28, RT-PCR)
- Mnat1: (TS28, RT-PCR)
- Mstn: (TS28, northern) PMID:9139826
- mt-Nd3: (TS28, RT-PCR)
- Mtcp1: (TS28, RT-PCR)
- Mthfd1: (TS28, RT-PCR) PMID:24733394
- Mthfd1l: (TS28, RT-PCR) PMID:24733394
- Mthfd2: (TS28, RT-PCR) PMID:24733394
- Mthfd2l: (TS28, RT-PCR) PMID:24733394
- Mtmr1: (TS28, knock-in reporter)
- Mtmr2: (TS28, knock-in reporter)
- Mtnr1a: (TS28, RT-PCR)
- Myh11: (TS28, RT-PCR); (TS28, knock-in reporter) PMID:33356387
- Myl4: (TS28, RT-PCR)
- Myl6: (TS28, RT-PCR)
- Nefh: (TS28, RT-PCR)
- Nefl: (TS28, RT-PCR)
- Nf1: (TS28, RT-PCR)
- Ngf: (TS28, RT-PCR)
- Nid1: (TS28, RT-PCR); (TS28, immunohistochemistry) PMID:12243745
- Nid2: (TS28, immunohistochemistry) PMID:12243745
- Nnat: (TS28, RT-PCR) PMID:17182038
- Noc2l: (TS28, RT-PCR) PMID:16322561
- Nos1: (TS28, RT-PCR)
- Nos2: (TS28, RT-PCR)
- Nos3: (TS28, RT-PCR)
- Notch1: (TS28, RT-PCR)
- Notch2: (TS28, RT-PCR)
- Notch3: (TS28, RT-PCR)
- Notch4: (TS28, RT-PCR)
- Nr2c2: (TS28, RT-PCR)
- Nt5e: (TS28, RT-PCR)
- Ntan1: (TS28, RT-PCR)
- Oaz1: (TS28, RT-PCR)
- Ocln: (TS28, RT-PCR)
- Opn1sw: (TS28, RT-PCR)
- Oprl1: (TS28, RT-PCR)
- P2ry1: (TS28, RT-PCR)
- Pafah1b2: (TS28, RT-PCR)
- Pafah1b3: (TS28, RT-PCR)
- Pappa: (TS28, RT-PCR) PMID:21586553
- Pdgfa (platelet derived growth factor, alpha): (TS28, RT-PCR)
- Pdia3: (TS28, RT-PCR)
- Pdk1: (TS28, RT-PCR) PMID:31202927
- Pdpk1: (TS28, western) PMID:10075713
- Pecam1: (TS26, immunohistochemistry) PMID:26243869
- Peg10: (TS28, RT-PCR) PMID:17182038
- Peg3: (TS28, RT-PCR) PMID:17182038
- Penk: (TS28, RT-PCR)
- Pepd: (TS28, RT-PCR)
- Phospho1: (TS28, RT-PCR) PMID:31202927
- Pik3r1: (TS28, northern) PMID:7542745
- Pik3r2: (TS28, northern) PMID:7542745
- Pik3r3: (TS28, northern) PMID:7542745
- Pkia: (TS28, RT-PCR)
- Pla2g2c (phospholipase A2, group IIC): (TS28, RT-PCR)
- Plcb1: (TS28, RT-PCR)
- Plcg1: (TS28, RT-PCR)
- Plin1: (TS27, immunohistochemistry) PMID:26243869; (TS24, RT-PCR) PMID:26243869; 2 more
- Plut: (TS28, RT-PCR) PMID:23040067
- Pml: (TS28, RT-PCR)
- Pno1: (TS24, RNA in situ) PMID:23029399
- Pnoc: (TS28, RT-PCR)
- Pon1: (TS28, RT-PCR)
- Pon2: (TS28, RT-PCR)
- Pon3: (TS28, RT-PCR)
- Pou2af1: (TS28, RT-PCR)
- Ppara: (TS28, RT-PCR) PMID:10672038
- Pparg (peroxisome proliferator activated receptor gamma): (TS24, RT-PCR) PMID:26243869; (TS22, RNA in situ) PMID:31693883; 6 more
- Ppfibp2: (TS28, RT-PCR) PMID:9199242
- Ppm1e (protein phosphatase 1E (PP2C domain containing)): (TS28, RT-PCR) PMID:31202927
- Ppm1g: (TS28, knock-in reporter); (TS28, RT-PCR)
- Ppox: (TS28, RT-PCR)
- Ppp1r3g: (TS28, RT-PCR) PMID:31202927
- Prdx2: (TS28, RT-PCR)
- Prdx3: (TS28, RT-PCR)
- Prelid2 (PRELI domain containing 2): (TS28, RT-PCR) PMID:31202927
- Prkaca: (TS28, RT-PCR)
- Prkacb: (TS28, RT-PCR)
- Prkar1b: (TS28, RT-PCR)
- Prkar2a (protein kinase, cAMP dependent regulatory, type II alpha): (TS28, RT-PCR)
- Prkca: (TS28, RT-PCR)
- Prkcd (protein kinase C, delta): (TS28, RT-PCR)
- Prkcg (protein kinase C, gamma): (TS28, RT-PCR)
- Prkch: (TS28, RT-PCR)
- Prkcq: (TS28, RT-PCR)
- Prkcz (protein kinase C, zeta): (TS28, RT-PCR)
- Prkd1: (TS28, RT-PCR)
- Prlr: (TS28, RT-PCR)
- Psap: (TS28, RT-PCR)
- Psen1: (TS28, RT-PCR)
- Psmc1: (TS28, RT-PCR)
- Ptger1: (TS28, RT-PCR)
- Ptger2 (prostaglandin E receptor 2 (subtype EP2)): (TS28, RT-PCR)
- Ptger3: (TS28, RT-PCR)
- Ptgir (prostaglandin I receptor (IP)): (TS28, RT-PCR)
- Ptk2: (TS28, RT-PCR)
- Ptn (pleiotrophin): (TS28, RT-PCR)
- Ptpn11: (TS28, RT-PCR)
- Ptpn18: (TS28, RT-PCR)
- Ptpn4: (TS28, RT-PCR) PMID:19107198
- Ptprv: (TS28, northern) PMID:15042706
- Pvalb: (TS28, RT-PCR)
- Rad21: (TS28, RT-PCR)
- Rara: (TS28, RT-PCR)
- Rarg: (TS28, RT-PCR)
- Rcor2: (TS28, RT-PCR) PMID:31202927
- Ret: (TS28, RT-PCR)
- Retn: (TS28, RT-PCR) PMID:21378161
- Rgl2 (ral guanine nucleotide dissociation stimulator-like 2): (TS28, RT-PCR)
- Rgs5: (TS28, knock-in reporter)
- Rhbdl2: (TS28, RT-PCR) PMID:31202927
- Rhod: (TS28, RT-PCR)
- Rhpn2 (rhophilin, Rho GTPase binding protein 2): (TS28, RT-PCR) PMID:31202927
- Rida: (TS28, RT-PCR)
- Rora: (TS28, RT-PCR)
- Rps29: (TS28, RT-PCR)
- Rps4x: (TS28, RT-PCR)
- Rpsa: (TS28, RT-PCR)
- Rras: (TS28, RT-PCR)
- Rtkn: (TS28, RT-PCR)
- Rtn2: (TS28, northern) PMID:9530622
- Ryk: (TS28, RT-PCR)
- Scg3: (TS28, RT-PCR)
- Sdf4: (TS28, RT-PCR)
- Sem1: (TS28, RT-PCR)
- Shc3: (TS28, RT-PCR)
- Skil: (TS24, RNA in situ) PMID:8834472; (TS28, RNase protection) PMID:8834472
- Slc11a1: (TS28, RT-PCR)
- Slc16a3: (TS28, RT-PCR) PMID:31202927
- Slc1a1: (TS28, RT-PCR)
- Slc1a2: (TS28, RT-PCR)
- Slc22a6: (TS28, RT-PCR)
- Slc23a3: (TS28, RT-PCR)
- Slc25a1 (solute carrier family 25 (mitochondrial carrier, citrate transporter), member 1): (TS28, western) PMID:31959914
- Slc26a2: (TS28, RT-PCR)
- Slc2a1: (TS28, RT-PCR); (TS28, RT-PCR) PMID:31202927
- Slc2a12: (TS28, RT-PCR) PMID:15465484
- Slc2a3: (TS28, RT-PCR)
- Slc2a4: (TS28, RT-PCR)
- Slc2a8: (TS28, northern) PMID:10860996
- Slc36a2: (TS28, RT-PCR) PMID:31202927
- Slc40a1: (TS28, knock-in reporter)
- Slc6a12: (TS28, RT-PCR)
- Slc6a13 (solute carrier family 6 (neurotransmitter transporter, GABA), member 13): (TS28, RT-PCR)
- Slc6a9: (TS28, RT-PCR)
- Smagp: (TS28, RT-PCR) PMID:31202927
- Smarca2: (TS28, RT-PCR) PMID:20571081
- Smarca4: (TS28, RT-PCR) PMID:20571081
- Smarcd3: (TS28, RT-PCR) PMID:14701856
- Smpd3: (TS28, RT-PCR) PMID:31202927
- Smtnl2: (TS28, RT-PCR) PMID:31202927
- Sox4: (TS28, RT-PCR)
- Sox6: (TS28, RT-PCR)
- Sox9: (TS28, RT-PCR)
- Spon1: (TS28, RT-PCR) PMID:31202927
- Sqle: (TS28, RT-PCR)
- Sqstm1: (TS28, RT-PCR)
- Srms: (TS28, RT-PCR)
- Sstr4: (TS28, RT-PCR)
- St8sia1: (TS28, RT-PCR)
- Stat1: (TS28, RT-PCR)
- Stat3: (TS28, RT-PCR)
- Stat5a: (TS28, RT-PCR)
- Stat5b: (TS28, RT-PCR)
- Stbd1 (starch binding domain 1): (TS24, RT-PCR) PMID:31693883; (TS25, RT-PCR) PMID:31693883
- Stc2: (TS28, RT-PCR) PMID:31202927
- Tac2 (tachykinin 2): (TS28, RT-PCR)
- Tank: (TS28, RT-PCR)
- Tbxa2r: (TS28, RT-PCR)
- Tcf19: (TS28, RT-PCR) PMID:23860123
- Tcf7: (TS28, RT-PCR) PMID:31202927
- Tfb2m: (TS28, RT-PCR)
- Tff3: (TS28, RT-PCR)
- Tgfa: (TS28, RT-PCR)
- Tgfb1: (TS28, northern) PMID:2375595
- Tgfb2: (TS28, northern) PMID:2375595
- Tgfb3: (TS28, northern) PMID:2375595
- Tgfbr1: (TS28, knock-in reporter)
- Tgfbr2 (transforming growth factor, beta receptor II): (TS28, RNase protection) PMID:8541216
- Tjp1: (TS28, RT-PCR)
- Tkt: (TS28, RT-PCR)
- Tmem119: (TS28, RT-PCR) PMID:31202927
- Tmpo: (TS28, RT-PCR)
- Tnf: (TS28, RT-PCR)
- Tnfrsf8: (TS28, RT-PCR)
- Tnfsf9: (TS28, RT-PCR) PMID:31202927
- Tnmd: (TS28, RT-PCR) PMID:11162640
- Tpsab1: (TS28, RT-PCR)
- Trac: (TS28, RT-PCR)
- Trbv14: (TS28, RT-PCR)
- Trib3: (TS28, RT-PCR) PMID:31202927
- Trp53: (TS28, RT-PCR)
- Tsg101: (TS28, RT-PCR)
- Tspo: (TS28, immunohistochemistry) PMID:32099945
- Tuba1a: (TS28, western) PMID:23720746
- Tubb2a: (TS28, RT-PCR)
- Tubb4a: (TS28, RT-PCR)
- Tubb5: (TS28, RT-PCR)
- Ube2h: (TS28, RT-PCR)
- Usp10: (TS28, RT-PCR)
- Utrn: (TS28, RT-PCR)
- Vasp: (TS28, western) PMID:10069337
- Vcl: (TS28, RT-PCR)
- Vegfa (vascular endothelial growth factor A): (TS28, RT-PCR)
- Vegfb: (TS28, RT-PCR)
- Vldlr: (TS28, RT-PCR) PMID:31202927
- Vmp1 (vacuole membrane protein 1): (TS28, western) PMID:42284404
- Vps35: (TS28, RT-PCR)
- Vstm2a: (TS24, western) PMID:28052263
- Wfdc17: (TS28, RT-PCR) PMID:31202927
- Wfikkn1: (TS28, RT-PCR) PMID:31960486
- Wnt1: (TS28, RT-PCR)
- Wnt11: (TS28, RT-PCR)
- Wnt5a: (TS28, RT-PCR)
- Wnt5b: (TS28, RT-PCR)
- Xiap: (TS28, RT-PCR)
- Xrcc1: (TS28, RT-PCR)
- Ywhah (tyrosine 3-monooxygenase/tryptophan 5-monooxygenase activation protein, eta polypeptide): (TS28, RT-PCR)
- Ywhaq: (TS28, RT-PCR)
- Ywhaz: (TS28, RT-PCR)
- Zfp354a: (TS28, RT-PCR)
- Zfp36: (TS28, RT-PCR)
- Zfp36l1: (TS28, RT-PCR)
- Zfp36l2: (TS28, northern) PMID:19633199
- Zfp449 (zinc finger protein 449): (TS28, RT-PCR) PMID:25546433
- Zic2: (TS28, RT-PCR)
- Zim1: (TS28, northern) PMID:10196374

Structure: adipose tissue
Identifier: EMAPA:35112
Parent terms: is a connective tissue
Child terms with annotated genes: brown fat (647); fat pad (190); mammary gland fat (5); subcutaneous adipose tissue (10); white fat (450); perirenal fat (3); mesenteric adipose tissue (158); dermis adipose tissue (1)
